Set: Pluripotent stem cell differentiation pathway
Species: Homo sapiens
Database: Harmonizome dataset WikiPathways Pathways 2024
Link: https://www.wikipathways.org/pathways/WP2848.html
Set type: pathway
Association: protein-pathway associations from curated pathways
Measurement: association by literature curation

Genes (48):
- EPO (erythropoietin)
- SHH (sonic hedgehog signaling molecule)
- NOG (noggin)
- INS (insulin)
- IL6 (interleukin 6)
- WNT2B (Wnt family member 2B)
- WNT5A (Wnt family member 5A)
- PDGFB (platelet derived growth factor subunit B)
- VEGFA (vascular endothelial growth factor A)
- TF (transferrin)
- NODAL (nodal growth differentiation factor)
- NTF4 (neurotrophin 4)
- IL6R (interleukin 6 receptor)
- EGF (epidermal growth factor)
- WNT1 (Wnt family member 1)
- WNT7B (Wnt family member 7B)
- IL11 (interleukin 11)
- LEFTY1 (left-right determination factor 1)
- FGF8 (fibroblast growth factor 8)
- KIT (KIT proto-oncogene, receptor tyrosine kinase)
- WNT3A (Wnt family member 3A)
- IGF1 (insulin like growth factor 1)
- NT5E (5'-nucleotidase ecto)
- INHBA (inhibin subunit beta A)
- CXCR1 (C-X-C motif chemokine receptor 1)
- HGF (hepatocyte growth factor)
- TNFSF11 (TNF superfamily member 11)
- KITLG (KIT ligand)
- FLT3LG (fms related receptor tyrosine kinase 3 ligand)
- FGF2 (fibroblast growth factor 2)
- IL3 (interleukin 3)
- DKK1 (dickkopf Wnt signaling pathway inhibitor 1)
- TGFB3 (transforming growth factor beta 3)
- FST (follistatin)
- WNT2 (Wnt family member 2)
- FGF1 (fibroblast growth factor 1)
- CSF1R (colony stimulating factor 1 receptor)
- FGF10 (fibroblast growth factor 10)
- FGF4 (fibroblast growth factor 4)
- CSF1 (colony stimulating factor 1)
- TGFB1 (transforming growth factor beta 1)
- TPO (thyroid peroxidase)
- BMP4 (bone morphogenetic protein 4)
- NOTCH1 (notch receptor 1)
- PDGFA (platelet derived growth factor subunit A)
- ALK (ALK receptor tyrosine kinase)
- GDF5 (growth differentiation factor 5)
- CNTF (ciliary neurotrophic factor)
